Organism: Homo sapiens
Source: Harmonizome dataset DISEASES Text-mining Gene-Disease Association Evidence Scores
Set type: disease
Association: gene-disease associations from automated text-mining of biomedical literature
Measurement: association by text-mining

Genes (77):
CACNA1A ATP1A2 SCN1A KCNG4 CACNA1E KCNK18 SCN3A DNAH8 KCNAB3 SCN8A KCNS3 P2RX3 CACNB4 KCNN3 ITPK1 KCNK12 NOTCH3 ATP1A3 NR0B1 NOTCH4 PRRT2 KCNB2 SLC24A4 SLC24A3 ATP2C2
KCNJ9 SCN9A MID1 CACNA1C CALCA CACNB2 HRAS CASQ1 PEX2 SLC5A4 ATP1A4 PNKD DRD2 SCN5A GRIK4 CLCN2 ARX MYO5A SLC5A8 PRKCSH KCNK2 CD3E MTHFR ASL KCNQ3
STX1A CACNA1F ATP13A2 CACNA1G KCNE2 SCN2A KCNJ5 INSR TREX1 SLC4A4 KCNA1 CASK NMT1 NHLRC1 KCNJ10 CAV2 ASPA CASQ2 LGI1 ATP11A GNAQ KCNJ1 GNE RPS19 ARG1
SCN4A SLC1A3

Gene set: familial hemiplegic migraine
A migraine with aura that is characterized by temporary numbness or weakness, often affecting one side of the body (hemiparesis). Additional features of an aura can include difficulty with speech, confusion, and drowsiness. (Human Disease Ontology, DOID_0060178)
